Regulator: Tead3 (TEA domain family member 3)
Species: Mus musculus
Database: RegNetwork

Targets (11):
Tead4, Smarcd3, Yap1, Med1, Ncoa6, Tbl1xr1, Ncoa3, Ccn2, Wwtr1, Tgs1, Rxra
